Organism: Homo sapiens
Source: DisGeNET, curated associations
Class: Neoplastic Process

Associated genes (29):
- AKT1 (AKT serine/threonine kinase 1): score 0.30; CGI; 0 papers
- AKT2 (AKT serine/threonine kinase 2): score 0.30; CGI; 0 papers
- ATR (ATR checkpoint kinase): score 0.30; CGI; 0 papers
- BRCA1 (BRCA1 DNA repair associated): score 0.30; CGI; 0 papers
- BRAF (B-Raf proto-oncogene, serine/threonine kinase): score 0.30; CGI; 0 papers
- BRCA2 (BRCA2 DNA repair associated): score 0.30; CGI; 0 papers
- CCNE1 (cyclin E1): score 0.30; CGI; 0 papers
- CTNNB1 (catenin beta 1): score 0.30; CGI; 0 papers
- ERBB2 (erb-b2 receptor tyrosine kinase 2): score 0.30; CGI; 0 papers
- ERCC4 (ERCC excision repair 4, endonuclease catalytic subunit): score 0.30; CGI; 0 papers
- ERCC6 (ERCC excision repair 6, chromatin remodeling factor): score 0.30; CGI; 0 papers
- ESR1 (estrogen receptor 1): score 0.30; CGI; 0 papers
- MSH6 (mutS homolog 6): score 0.30; CGI; 0 papers
- KRAS (KRas proto-oncogene, GTPase): score 0.30; CGI; 0 papers
- MLH1 (mutL homolog 1): score 0.30; CGI; 0 papers
- MSH2 (mutS homolog 2): score 0.30; CGI; 0 papers
- OPCML (opioid binding protein/cell adhesion molecule like): score 0.30; CGI; 0 papers
- PIK3CA (phosphatidylinositol-4,5-bisphosphate 3-kinase catalytic subunit alpha): score 0.30; CGI; 0 papers
- PIK3R1 (phosphoinositide-3-kinase regulatory subunit 1): score 0.30; CGI; 0 papers
- PMS1 (PMS1 homolog 1, mismatch repair system component): score 0.30; CGI; 0 papers
- PMS2 (PMS1 homolog 2, mismatch repair system component): score 0.30; CGI; 0 papers
- MAP2K1 (mitogen-activated protein kinase kinase 1): score 0.30; CGI; 0 papers
- PTEN (phosphatase and tensin homolog): score 0.30; CGI; 0 papers
- SMARCA4 (SWI/SNF related BAF chromatin remodeling complex subunit ATPase 4): score 0.30; CGI; 0 papers
- STK11 (serine/threonine kinase 11): score 0.30; CGI; 0 papers
- TP53 (tumor protein p53): score 0.30; CGI; 0 papers
- RRAS2 (RAS related 2): score 0.30; CGI; 0 papers
- CDK12 (cyclin dependent kinase 12): score 0.30; CGI; 0 papers
- RNF43 (ring finger protein 43): score 0.30; CGI; 0 papers

Disease: Neoplasm of uncertain or unknown behavior of ovary
UMLS: C0496920
